Relations of Homo sapiens RPL12P1 in curated interaction databases, through Pathway Commons

RPL12P1 interacts with AGO4 (BioGRID) [PMID 19167051].